Organism: Homo sapiens
Source: ChIP-Atlas target genes
Method: ChIP-seq peaks within 1 kb of the transcription start site, averaged over public experiments; at most 1,000 genes are listed

Genes ranked by mean peak score (143):
- WDR74 (WD repeat domain 74)
- POLDIP3 (DNA polymerase delta interacting protein 3)
- C12orf57 (chromosome 12 open reading frame 57)
- SIRT4 (sirtuin 4)
- TTI2 (TELO2 interacting protein 2)
- METTL3 (methyltransferase 3, N6-adenosine-methyltransferase complex catalytic subunit)
- C1orf174 (chromosome 1 open reading frame 174)
- ZNF484 (zinc finger protein 484)
- SLMAP (sarcolemma associated protein)
- CXXC1 (CXXC finger protein 1)
- CCDC124 (coiled-coil domain containing 124)
- SLX4IP (SLX4 interacting protein)
- CRADD (CARD and death domain containing adaptor protein)
- SZRD1 (SUZ RNA binding domain containing 1)
- MTRNR2L8 (MT-RNR2 like 8 (pseudogene))
- ZNF649 (zinc finger protein 649)
- ZNF350 (zinc finger protein 350)
- MTRNR2L2 (MT-RNR2 like 2 (pseudogene))
- CCDC174 (coiled-coil domain containing 174)
- SCYL3 (SCY1 like pseudokinase 3)
- PREPL (prolyl endopeptidase like)
- CAMKMT (calmodulin-lysine N-methyltransferase)
- CDK5RAP2 (CDK5 regulatory subunit associated protein 2)
- RGPD2 (RANBP2 like and GRIP domain containing 2)
- RGPD1 (RANBP2 like and GRIP domain containing 1)
- CPEB4 (cytoplasmic polyadenylation element binding protein 4)
- STRIP1 (striatin interacting protein 1)
- SH3BP5L (SH3 binding domain protein 5 like)
- RAB7A (RAB7A, member RAS oncogene family)
- TOMM40L (translocase of outer mitochondrial membrane 40 like)
- PARP2 (poly(ADP-ribose) polymerase 2)
- PSMB5 (proteasome 20S subunit beta 5)
- UFD1 (ubiquitin recognition factor in ER associated degradation 1)
- CDC45 (cell division cycle 45)
- PRKCSH (PRKCSH beta subunit of glucosidase II)
- ODAD3 (outer dynein arm docking complex subunit 3)
- KAT7 (lysine acetyltransferase 7)
- TPGS1 (tubulin polyglutamylase complex subunit 1)
- TM9SF4 (transmembrane 9 superfamily member 4)
- CARD8 (caspase recruitment domain family member 8)
- LEMD2 (LEM domain nuclear envelope protein 2)
- ZNF524 (zinc finger protein 524)
- FIZ1 (FLT3 interacting zinc finger 1)
- NOP53 (NOP53 ribosome biogenesis factor)
- KNL1 (kinetochore scaffold 1)
- HACD2 (3-hydroxyacyl-CoA dehydratase 2)
- TYW2 (tRNA wybutosine-synthesizing protein 2)
- DYNC2I2 (dynein 2 intermediate chain 2)
- ILF2 (interleukin enhancer binding factor 2)
- PRR14 (proline rich 14)
- TMEM216 (transmembrane protein 216)
- USP31 (ubiquitin specific peptidase 31)
- TBC1D17 (TBC1 domain family member 17)
- AKT1S1 (AKT1 substrate 1)
- IMP4 (IMP U3 small nucleolar ribonucleoprotein 4)
- VMA22 (vacuolar ATPase assembly factor VMA22)
- ZFP37 (ZFP37 zinc finger protein)
- RPS27 (ribosomal protein S27)
- SHLD1 (shieldin complex subunit 1)
- PTBP1 (polypyrimidine tract binding protein 1)
- MED25 (mediator complex subunit 25)
- PSMC5 (proteasome 26S subunit, ATPase 5)
- FTSJ3 (FtsJ RNA 2'-O-methyltransferase 3)
- DCT (dopachrome tautomerase)
- MYNN (myoneurin)
- MTRNR2L10 (MT-RNR2 like 10 (pseudogene))
- PRPSAP1 (phosphoribosyl pyrophosphate synthetase associated protein 1)
- MSX2 (msh homeobox 2)
- ZBED5 (zinc finger BED-type containing 5)
- POLG (DNA polymerase gamma, catalytic subunit)
- RACK1 (receptor for activated C kinase 1)
- DPAGT1 (dolichyl-phosphate N-acetylglucosaminephosphotransferase 1)
- ZNF585A (zinc finger protein 585A)
- FUZ (fuzzy planar cell polarity protein)
- UQCRH (ubiquinol-cytochrome c reductase hinge protein)
- LRRC41 (leucine rich repeat containing 41)
- SLC39A9 (solute carrier family 39 member 9)
- GHITM (growth hormone inducible transmembrane protein)
- ERH (ERH mRNA splicing and mitosis factor)
- CFAP418 (cilia and flagella associated protein 418)
- LTA4H (leukotriene A4 hydrolase)
- TOR1A (torsin family 1 member A)
- NDUFS7 (NADH:ubiquinone oxidoreductase core subunit S7)
- ZNF615 (zinc finger protein 615)
- ZNF613 (zinc finger protein 613)
- DHX8 (DEAH-box helicase 8)
- TMEM259 (transmembrane protein 259)
- DNAJB4 (DnaJ heat shock protein family (Hsp40) member B4)
- DDX39B (DExD-box helicase 39B)
- RAB11A (RAB11A, member RAS oncogene family)
- ALOXE3 (arachidonate epidermal lipoxygenase 3)
- USF1 (upstream transcription factor 1)
- EFNB2 (ephrin B2)
- KNSTRN (kinetochore localized astrin (SPAG5) binding protein)
- MTRNR2L9 (MT-RNR2 like 9 (pseudogene))
- EIF3F (eukaryotic translation initiation factor 3 subunit F)
- KHDC4 (KH domain containing 4, pre-mRNA splicing factor)
- FARSA (phenylalanyl-tRNA synthetase subunit alpha)
- NCOA7 (nuclear receptor coactivator 7)
- CCDC80 (coiled-coil domain containing 80)
- SCML1 (Scm polycomb group protein like 1)
- XPO6 (exportin 6)
- NELFA (negative elongation factor complex member A)
- FBXO38 (F-box protein 38)
- CSTF2T (cleavage stimulation factor subunit 2 tau variant)
- MRPL52 (mitochondrial ribosomal protein L52)
- VCF2 (VCP nuclear cofactor family member 2)
- VTA1 (vesicle trafficking 1)
- NMBR (neuromedin B receptor)
- CCDC167 (coiled-coil domain containing 167)
- POLR3E (RNA polymerase III subunit E)
- PHB2 (prohibitin 2)
- ZNF688 (zinc finger protein 688)
- H4C8 (H4 clustered histone 8)
- H3C6 (H3 clustered histone 6)
- NDUFB5 (NADH:ubiquinone oxidoreductase subunit B5)
- MRPL47 (mitochondrial ribosomal protein L47)
- PSMD8 (proteasome 26S subunit, non-ATPase 8)
- HAS2 (hyaluronan synthase 2)
- KDM3A (lysine demethylase 3A)
- ITGB3BP (integrin subunit beta 3 binding protein)
- EFCAB7 (EF-hand calcium binding domain 7)
- TMED10 (transmembrane p24 trafficking protein 10)
- LUC7L2 (LUC7 like 2, pre-mRNA splicing factor)
- FMC1-LUC7L2 (FMC1-LUC7L2 readthrough)
- FMC1 (formation of mitochondrial complex V assembly factor 1)
- ZBTB11 (zinc finger and BTB domain containing 11)
- ARID4A (AT-rich interaction domain 4A)
- ZNF614 (zinc finger protein 614)
- PDGFRA (platelet derived growth factor receptor alpha)
- HEXIM1 (HEXIM P-TEFb complex subunit 1)
- MTMR4 (myotubularin related protein 4)
- VPS35L (VPS35 endosomal protein sorting factor like)
- TAF12 (TATA-box binding protein associated factor 12)
- WDR11 (WD repeat domain 11)
- AP2B1 (adaptor related protein complex 2 subunit beta 1)
- NME1-NME2 (NME1-NME2 readthrough)
- NME1 (NME/NM23 nucleoside diphosphate kinase 1)
- KIF27 (kinesin family member 27)
- PNISR (PNN interacting serine and arginine rich protein)
- ALKBH2 (alkB homolog 2, alpha-ketoglutarate dependent dioxygenase)
- ZCCHC4 (zinc finger CCHC-type containing 4)
- UFC1 (ubiquitin-fold modifier conjugating enzyme 1)

Factor: ICE2 (interactor of little elongation complex ELL subunit 2)
